olfactory behavior
Gallus gallus, Gene Ontology annotations

The behavior of an organism in response to an odor.

Identifier: GO:0042048
Synonyms: behavioral response to scent; behavioral response to smell; behavioural response to odour; behavioural response to scent; behavioural response to smell; olfactory behaviour
Parent terms: is a chemosensory behavior
Child terms with annotated genes: olfactory learning (2)
Aspect: biological process
Evidence codes: IBA biological aspect of ancestor; IEA electronic annotation

Genes annotated directly (2):
- CFAP69 (cilia and flagella associated protein 69): involved in, IBA; IEA
- GUCY2D (guanylate cyclase 2D, retinal): involved in, IEA

Further genes annotated to more specific terms (1):
ADCY3
